# Renal tubular cyst

Organism: Homo sapiens
Source: Human Phenotype Ontology gene annotations

Tubular lumnal dilatation/prominence lined by simple layer of cuboidal-to-flat tublar epihelial cells.

Genes with this phenotype in their diseases (1):
- FAN1 (FANCD2 and FANCI associated nuclease 1): karyomegalic interstitial nephritis (OMIM:614817, 1/1)

Identifier: HP:0041050
Synonyms: Renal tubule cyst
Parent terms: is a Abnormal renal tubule morphology; is a Renal cyst
